PPP2R5C
Homo sapiens, miEAA, miRTarBase mature

microRNAs (30):
hsa-miR-103a-3p, hsa-miR-107, hsa-miR-1277-5p, hsa-miR-134-3p, hsa-miR-135b-5p, hsa-miR-15a-5p, hsa-miR-15b-5p, hsa-miR-16-5p, hsa-miR-193a-3p, hsa-miR-193b-3p, hsa-miR-195-5p, hsa-miR-29c-5p, hsa-miR-30a-5p, hsa-miR-31-3p, hsa-miR-3190-3p, hsa-miR-3611, hsa-miR-3664-5p, hsa-miR-424-5p, hsa-miR-4524a-5p, hsa-miR-4524b-5p, hsa-miR-4680-5p, hsa-miR-497-5p, hsa-miR-5011-5p, hsa-miR-503-5p, hsa-miR-548ao-3p,
hsa-miR-646, hsa-miR-6505-5p, hsa-miR-6833-5p, hsa-miR-6838-5p, hsa-miR-7114-5p
